Organism: Homo sapiens
Source: miEAA, GO Annotations indirect mature

microRNAs (368):
hsa-miR-6751-5p, hsa-miR-195-5p, hsa-miR-6509-3p, hsa-miR-34b-5p, hsa-miR-222-3p, hsa-miR-484, hsa-miR-6511b-5p, hsa-miR-486-5p, hsa-miR-4311, hsa-miR-708-5p, hsa-miR-5579-5p, hsa-miR-3908, hsa-miR-3160-3p, hsa-miR-103a-3p, hsa-miR-4487, hsa-miR-190a-3p, hsa-miR-6132, hsa-miR-551b-5p, hsa-miR-98-5p, hsa-let-7i-5p, hsa-miR-4531, hsa-let-7c-5p, hsa-miR-1294, hsa-miR-204-5p, hsa-miR-3120-3p,
hsa-miR-4665-5p, hsa-miR-1260b, hsa-miR-583, hsa-miR-29b-3p, hsa-miR-448, hsa-miR-1251-3p, hsa-miR-205-5p, hsa-miR-329-3p, hsa-miR-423-5p, hsa-miR-5582-3p, hsa-miR-200b-3p, hsa-miR-6881-3p, hsa-miR-5703, hsa-miR-4635, hsa-let-7a-2-3p, hsa-miR-646, hsa-miR-136-5p, hsa-miR-27a-3p, hsa-miR-4723-5p, hsa-miR-6803-5p, hsa-miR-5009-3p, hsa-miR-513c-3p, hsa-miR-139-5p, hsa-miR-200c-3p, hsa-miR-7106-5p,
hsa-miR-16-2-3p, hsa-miR-328-3p, hsa-miR-769-3p, hsa-miR-149-5p, hsa-miR-7109-3p, hsa-miR-1229-3p, hsa-miR-548c-3p, hsa-miR-6507-5p, hsa-miR-664b-3p, hsa-miR-507, hsa-miR-644a, hsa-miR-15a-5p, hsa-miR-4732-5p, hsa-miR-320b, hsa-miR-106b-5p, hsa-miR-3680-3p, hsa-miR-20a-3p, hsa-miR-1229-5p, hsa-miR-567, hsa-miR-4701-3p, hsa-miR-4525, hsa-miR-494-3p, hsa-miR-766-3p, hsa-miR-5093, hsa-miR-297,
hsa-miR-6736-5p, hsa-miR-124-3p, hsa-miR-4434, hsa-miR-16-1-3p, hsa-miR-6825-5p, hsa-miR-155-5p, hsa-miR-25-3p, hsa-miR-1275, hsa-miR-4643, hsa-miR-4495, hsa-miR-6772-5p, hsa-miR-9-5p, hsa-miR-519d-3p, hsa-miR-126-3p, hsa-miR-203a-3p, hsa-miR-670-3p, hsa-miR-5010-5p, hsa-miR-519c-3p, hsa-miR-365a-3p, hsa-miR-3202, hsa-miR-133a-3p, hsa-miR-532-3p, hsa-miR-184, hsa-miR-16-5p, hsa-miR-6836-5p,
hsa-miR-4480, hsa-miR-8076, hsa-miR-3606-3p, hsa-miR-6785-5p, hsa-miR-1252-3p, hsa-miR-4328, hsa-miR-3609, hsa-miR-21-5p, hsa-miR-181d-5p, hsa-miR-210-3p, hsa-miR-1909-3p, hsa-miR-197-5p, hsa-miR-519a-3p, hsa-miR-6745, hsa-miR-4789-3p, hsa-miR-3688-3p, hsa-miR-33a-3p, hsa-miR-548e-5p, hsa-miR-6870-5p, hsa-miR-584-5p, hsa-miR-130b-3p, hsa-miR-19b-3p, hsa-miR-2392, hsa-miR-609, hsa-miR-579-3p,
hsa-miR-190b-5p, hsa-miR-93-3p, hsa-miR-4729, hsa-miR-4484, hsa-let-7f-5p, hsa-miR-182-5p, hsa-miR-22-3p, hsa-miR-181a-5p, hsa-miR-503-5p, hsa-miR-106b-3p, hsa-miR-15b-5p, hsa-miR-3605-5p, hsa-let-7g-5p, hsa-miR-296-3p, hsa-miR-557, hsa-miR-298, hsa-miR-555, hsa-miR-944, hsa-miR-497-5p, hsa-miR-4672, hsa-miR-199a-5p, hsa-miR-608, hsa-miR-24-2-5p, hsa-miR-206, hsa-miR-181c-5p,
hsa-miR-455-3p, hsa-miR-520c-3p, hsa-miR-3646, hsa-miR-7-5p, hsa-miR-202-3p, hsa-miR-424-5p, hsa-miR-548ad-3p, hsa-miR-6864-3p, hsa-miR-3529-3p, hsa-miR-4739, hsa-miR-1468-3p, hsa-miR-129-5p, hsa-miR-492, hsa-miR-423-3p, hsa-miR-4441, hsa-miR-625-5p, hsa-miR-302d-5p, hsa-miR-139-3p, hsa-miR-3620-3p, hsa-miR-6810-3p, hsa-miR-30b-5p, hsa-miR-505-5p, hsa-miR-224-3p, hsa-miR-597-5p, hsa-miR-6746-5p,
hsa-miR-6499-3p, hsa-miR-1972, hsa-miR-623, hsa-miR-143-5p, hsa-miR-135a-5p, hsa-miR-3941, hsa-miR-181a-2-3p, hsa-miR-19a-3p, hsa-miR-361-3p, hsa-miR-4313, hsa-miR-224-5p, hsa-miR-193b-3p, hsa-miR-215-5p, hsa-miR-26a-5p, hsa-miR-132-3p, hsa-miR-92a-3p, hsa-miR-513a-3p, hsa-miR-6894-5p, hsa-miR-3606-5p, hsa-miR-490-5p, hsa-miR-34b-3p, hsa-miR-324-3p, hsa-miR-377-5p, hsa-miR-6854-3p, hsa-miR-522-3p,
hsa-miR-4755-5p, hsa-miR-6086, hsa-miR-342-5p, hsa-miR-449a, hsa-miR-18a-5p, hsa-miR-4796-3p, hsa-miR-141-5p, hsa-miR-6811-5p, hsa-miR-301a-5p, hsa-miR-34a-5p, hsa-miR-219b-3p, hsa-miR-296-5p, hsa-miR-6826-3p, hsa-miR-3191-5p, hsa-miR-6883-5p, hsa-miR-5698, hsa-miR-34c-5p, hsa-miR-451a, hsa-miR-1915-3p, hsa-miR-3179, hsa-miR-34a-3p, hsa-miR-6780a-3p, hsa-miR-4455, hsa-miR-6752-5p, hsa-miR-3132,
hsa-miR-2278, hsa-miR-6732-5p, hsa-miR-466, hsa-miR-4458, hsa-miR-8485, hsa-miR-450b-5p, hsa-miR-5584-5p, hsa-miR-6890-3p, hsa-miR-558, hsa-miR-6504-3p, hsa-miR-148a-3p, hsa-miR-6741-5p, hsa-miR-519b-3p, hsa-miR-375-3p, hsa-miR-323b-3p, hsa-miR-15a-3p, hsa-miR-545-5p, hsa-let-7g-3p, hsa-miR-1913, hsa-miR-302f, hsa-miR-335-5p, hsa-miR-7111-5p, hsa-miR-17-3p, hsa-miR-6715b-3p, hsa-miR-376c-3p,
hsa-miR-6801-3p, hsa-miR-4756-5p, hsa-miR-548f-3p, hsa-miR-6722-3p, hsa-miR-592, hsa-miR-362-3p, hsa-miR-6835-5p, hsa-miR-221-3p, hsa-miR-26b-5p, hsa-miR-4499, hsa-miR-1276, hsa-miR-92b-3p, hsa-miR-8063, hsa-miR-500a-5p, hsa-miR-424-3p, hsa-miR-607, hsa-miR-107, hsa-miR-4270, hsa-miR-17-5p, hsa-miR-196b-5p, hsa-miR-630, hsa-miR-5011-5p, hsa-let-7b-5p, hsa-miR-548ar-3p, hsa-miR-4516,
hsa-miR-29c-3p, hsa-miR-6832-5p, hsa-miR-429, hsa-miR-4747-5p, hsa-miR-93-5p, hsa-miR-4446-5p, hsa-miR-125b-5p, hsa-miR-195-3p, hsa-miR-181b-5p, hsa-miR-4316, hsa-miR-3662, hsa-miR-1247-3p, hsa-miR-877-3p, hsa-miR-20a-5p, hsa-let-7d-5p, hsa-miR-153-3p, hsa-miR-130a-3p, hsa-miR-5701, hsa-miR-4694-3p, hsa-miR-548az-3p, hsa-miR-6835-3p, hsa-miR-3065-5p, hsa-miR-548e-3p, hsa-miR-29b-2-5p, hsa-miR-4786-5p,
hsa-miR-9500, hsa-miR-7110-5p, hsa-miR-149-3p, hsa-miR-96-5p, hsa-miR-4651, hsa-miR-106a-5p, hsa-miR-26a-1-3p, hsa-miR-302b-5p, hsa-miR-219a-2-3p, hsa-miR-6502-3p, hsa-miR-154-5p, hsa-miR-605-3p, hsa-miR-27b-3p, hsa-miR-4698, hsa-miR-6516-5p, hsa-miR-6507-3p, hsa-miR-5583-3p, hsa-miR-3978, hsa-miR-4506, hsa-miR-615-3p, hsa-miR-23b-3p, hsa-miR-6807-3p, hsa-miR-29a-3p, hsa-miR-143-3p, hsa-miR-5196-5p,
hsa-miR-363-5p, hsa-miR-3924, hsa-miR-5696, hsa-miR-526b-3p, hsa-miR-6842-5p, hsa-miR-196a-5p, hsa-miR-101-3p, hsa-miR-192-5p, hsa-miR-218-5p, hsa-miR-24-3p, hsa-miR-33b-5p, hsa-miR-32-3p, hsa-miR-1238-3p, hsa-miR-6073, hsa-miR-20b-5p, hsa-miR-6838-5p, hsa-miR-1321, hsa-miR-7111-3p, hsa-miR-331-3p, hsa-miR-4436b-5p, hsa-let-7a-5p, hsa-miR-6754-5p, hsa-miR-501-5p, hsa-miR-144-3p, hsa-miR-5006-3p,
hsa-miR-1284, hsa-miR-548ah-5p, hsa-miR-3679-3p, hsa-miR-145-5p, hsa-miR-217-5p, hsa-miR-548a-3p, hsa-miR-4728-5p, hsa-miR-125a-5p, hsa-miR-7113-5p, hsa-miR-1262, hsa-miR-4709-3p, hsa-miR-211-5p, hsa-miR-4500, hsa-miR-2113, hsa-let-7e-5p, hsa-miR-320a-3p, hsa-miR-6832-3p, hsa-miR-3672

microRNA set: neuron apoptotic process (GO:0051402)
